# abnormality of glycoprotein metabolism

Organism: Homo sapiens
Source: Harmonizome dataset GWASdb SNP-Phenotype Associations
Set type: phenotype
Association: gene-phenotype associations by manual GWAS curation
Measurement: genetic association by data aggregation from genome-wide association and other genetic association studies

An abnormality of a glycoprotein metabolic process. (Human Phenotype Ontology, HP_0004367)

Genes (18):
SHBG, JMJD1C, TP53, FUT6, GCKR, FUT8, SLCO1B1, BAIAP2L1, HNF1A, CD68, SCUBE2, CEP112, CDH4, SNED1, ROBO2, FTO, MGAT5, B3GAT1

Link: http://jjwanglab.org/gwasdb/gwasdb2/gwasdb2/go_trait/HP:0004367
